Gene list: GI1 CENTRAL NERVOUS SYSTEM
Species: Homo sapiens
Database: Enrichr library Cancer Cell Line Encyclopedia
Set type: genes highly expressed in a cancer cell line relative to other lines
Resource: https://portals.broadinstitute.org/ccle/home

Genes (55):
- ADAMTS16 (ADAM metallopeptidase with thrombospondin type 1 motif 16)
- ADCY8 (adenylate cyclase 8)
- ADGRB3 (adhesion G protein-coupled receptor B3)
- ANKRD50 (ankyrin repeat domain 50)
- APCDD1L (APC down-regulated 1 like)
- ARSI (arylsulfatase family member I)
- ASB5 (ankyrin repeat and SOCS box containing 5)
- ASPG (asparaginase)
- BAALC (BAALC binder of MAP3K1 and KLF4)
- BDKRB1 (bradykinin receptor B1)
- BDNF-AS (BDNF antisense RNA)
- C20orf173 (chromosome 20 open reading frame 173)
- CCIN (calicin)
- CDK15 (cyclin dependent kinase 15)
- COLEC12 (collectin subfamily member 12)
- DNM3OS (DNM3 opposite strand/antisense RNA)
- EMILIN1 (elastin microfibril interfacer 1)
- GUCY1A2 (guanylate cyclase 1 soluble subunit alpha 2)
- HGF (hepatocyte growth factor)
- HHIPL2 (HHIP like 2)
- HOXA2 (homeobox A2)
- HSPB7 (heat shock protein family B (small) member 7)
- HTR7 (5-hydroxytryptamine receptor 7)
- KANK4 (KN motif and ankyrin repeat domains 4)
- KLHL4 (kelch like family member 4)
- LINC01561 (long independently transcribed non-coding RNA 1561)
- LINC01711 (long independently transcribed non-coding RNA 1711)
- LOC100130111
- LOC100192378
- LOC100505877
- LOC100507530
- LOC285593
- LOC728052
- METTL21C (methyltransferase 21C, AARS1 lysine)
- MSC (musculin)
- MXRA5 (matrix remodeling associated 5)
- MYSM1 (Myb like, SWIRM and MPN domains 1)
- OLFML3 (olfactomedin like 3)
- PAGE1 (PAGE family member 1)
- PCDHGB7 (protocadherin gamma subfamily B, 7)
- PICSAR (P38 inhibited cutaneous squamous cell carcinoma associated lincRNA)
- PIGK (phosphatidylinositol glycan anchor biosynthesis class K)
- PKD1L1-AS1 (PKD1L1 antisense RNA 1)
- RXFP3 (relaxin family peptide receptor 3)
- SCARA3 (scavenger receptor class A member 3)
- SCN10A (sodium voltage-gated channel alpha subunit 10)
- SLC22A3 (solute carrier family 22 member 3)
- SLC22A8 (solute carrier family 22 member 8)
- SPACA1 (sperm acrosome associated 1)
- SPEG (striated muscle enriched protein kinase)
- TP53BP1 (tumor protein p53 binding protein 1)
- TRIM55 (tripartite motif containing 55)
- WNT10B (Wnt family member 10B)
- ZMAT4 (zinc finger matrin-type 4)
- ZZZ3 (zinc finger ZZ-type containing 3)
